TG(14:1(9Z)/20:2n6/18:4(6Z,9Z,12Z,15Z))
Homo sapiens, Harmonizome dataset HMDB Metabolites of Enzymes

Link: http://www.hmdb.ca/metabolites/HMDB48132
Set type: metabolite
Association: protein-metabolite associations by manual literature curation
Measurement: association by literature curation

Genes (34):
- LIPC (lipase C, hepatic type)
- LIPE (lipase E, hormone sensitive type)
- APOA4 (apolipoprotein A4)
- PLB1 (phospholipase B1)
- CD36 (CD36 molecule (CD36 blood group))
- MOGAT3 (monoacylglycerol O-acyltransferase 3)
- LPL (lipoprotein lipase)
- P4HB (prolyl 4-hydroxylase subunit beta)
- PNLIPRP1 (pancreatic lipase related protein 1)
- MTTP (microsomal triglyceride transfer protein)
- MOGAT2 (monoacylglycerol O-acyltransferase 2)
- APOA5 (apolipoprotein A5)
- MGLL (monoglyceride lipase)
- LIPG (lipase G, endothelial type)
- DGAT1 (diacylglycerol O-acyltransferase 1)
- SLC27A1 (solute carrier family 27 member 1)
- CETP (cholesteryl ester transfer protein)
- PNLIP (pancreatic lipase)
- APOA1 (apolipoprotein A1)
- CPT1A (carnitine palmitoyltransferase 1A)
- CPT2 (carnitine palmitoyltransferase 2)
- MOGAT1 (monoacylglycerol O-acyltransferase 1)
- CES1 (carboxylesterase 1)
- LIPF (lipase F, gastric type)
- PNPLA3 (patatin like domain 3, 1-acylglycerol-3-phosphate O-acyltransferase)
- LIPA (lipase A, lysosomal acid type)
- PNPLA4 (patatin like domain 4, phospholipase and triacylglycerol lipase)
- CEL (carboxyl ester lipase)
- CPT1B (carnitine palmitoyltransferase 1B)
- APOC3 (apolipoprotein C3)
- APOB (apolipoprotein B)
- DGAT2 (diacylglycerol O-acyltransferase 2)
- PNLIPRP2 (pancreatic lipase related protein 2 (gene/pseudogene))
- APOE (apolipoprotein E)
